Organism: Mus musculus
Source: MSigDB 2026.2.Mm, Mammalian Phenotype Ontology

Members (55):
Acp1, Actc1, Adm, Aifm1, Atpaf1, Bach1, Bag3, Bnip3, Calcrl, Calr, Casp3, Casp8, Chd7, Cirbil, Creg1, Cxadr, Dsg2, Erp44, Fgf2, Hdac2, Hexim1, Hmox1, Inpp5f, Ivns1abp, Map3k1,
Mapk1, Mapk8, Mapk9, Mapkapk2, Mir214, Myh10, Myh6, Nol3, Nos3, Pla2g5, Pnpla2, Ppp2r5c, Ppp3r1, Ptpn11, Rap1gds1, Rasa1, Sirt7, Slc8a1, Sod2, Sos1, Sptbn1, Stat1, Tcap, Terc, Trim29,
Trim54, Ube4b, Uvrag, Xirp2, Ywhaq

Gene set: MP_ABNORMAL_CARDIOMYOCYTE_APOPTOSIS
change in the timing or the number of cardiac muscle cells undergoing programmed cell death
Exact source: MP:0003221
